Organism: Homo sapiens
Source: Harmonizome dataset PFOCR Pathway Figure Associations 2023
Set type: pathway

Genes (13):
MYCN, HGF, IGFBP2, IGFBP1, FOSL1, STAT3, FOS, JUNB, RAC1, MIF, ERBB2, MEF2D, ROCK2

Gene list: PMC2831127__F7
Proteins Secreted By Embryonic Stem Cells Activate Cardiomyocytes Through Ligand Binding Pathways (Pathway Figure Optical Character Recognition, )
Study: PMC2831127
Link: https://pfocr.wikipathways.org/figures/PMC2831127__F7.html
